Organism: Sus scrofa
Source: Gene Ontology annotations
Aspect: biological process
Evidence codes: IEA electronic annotation

Genes annotated directly (1):
- POMC (proopiomelanocortin): involved in, IEA

GO term: response to melanocyte-stimulating hormone
Any process that results in a change in state or activity of a cell or an organism (in terms of movement, secretion, enzyme production, gene expression, etc.) as a result of a melanocyte-stimulating hormone stimulus. The binding of any one of three melanocyte-stimulating hormones causes dispersal of melanosomes in melanophores of poikilothermic vertebrates.
Identifier: GO:1990680
Synonyms: response to MSH
Parent terms: is a response to peptide hormone
